LEUKOENCEPHALOPATHY, BRAIN CALCIFICATIONS, AND CYSTS
Homo sapiens, Enrichr library DisGeNET

Set type: genes associated with a disease
Resource: https://www.disgenet.org

Genes (12):
- ALK (ALK receptor tyrosine kinase)
- ARHGEF1 (Rho guanine nucleotide exchange factor 1)
- CD44 (CD44 molecule (IN blood group))
- EML4 (EMAP like 4)
- FGFR1 (fibroblast growth factor receptor 1)
- HOPX (HOP homeobox)
- KRT19 (keratin 19)
- SNORD118 (small nucleolar RNA, C/D box 118)
- ST13 (ST13 Hsp70 interacting protein)
- STIP1 (stress induced phosphoprotein 1)
- TGFBR2 (transforming growth factor beta receptor 2)
- THY1 (Thy-1 cell surface antigen)
